beta-2 adrenergic receptor binding
Sus scrofa, Gene Ontology annotations

Binding to a beta-2 adrenergic receptor.

Identifier: GO:0031698
Parent terms: is a adrenergic receptor binding
Aspect: molecular function
Evidence codes: IBA biological aspect of ancestor; IEA electronic annotation

Genes annotated directly (2):
- AKAP5 (A-kinase anchoring protein 5): enables, IBA
- NEDD4 (NEDD4 E3 ubiquitin protein ligase): enables, IEA
